# ventricular zone (part 1 of 2)

Organism: Danio rerio
Source: Alliance of Genome Resources curated wild-type expression
Aspect: zebrafish anatomy

Proliferative region that is part of the ventricular system.  The cells directly face the ventricle.

Genes expressed here (410):
- aamp: (Pharyngula:Prim-15, RNA in situ); (Pharyngula:High-pec, RNA in situ); 2 more
- actl6a: (Larval:Day 5, RNA in situ)
- acvr2ba: (Pharyngula:Prim-15, RNA in situ); (Pharyngula:High-pec, RNA in situ); 2 more
- adgrv1: (Pharyngula:Prim-15, RNA in situ); (Pharyngula:Prim-25, RNA in situ)
- adora2b: (Larval:Day 5, RNA in situ) PMID:19070682
- ago3a: (Hatching:Long-pec, RNA in situ); (Pharyngula:High-pec, RNA in situ)
- agrn: (Pharyngula:High-pec, RNA in situ); (Hatching:Long-pec, RNA in situ)
- aldh18a1: (Pharyngula:High-pec, RNA in situ); (Pharyngula:Prim-25, RNA in situ); 2 more
- aldh6a1 (aldehyde dehydrogenase 6 family, member A1): (Hatching:Long-pec, RNA in situ); (Pharyngula:High-pec, RNA in situ)
- alpl: (Adult, RNA in situ) PMID:32770041; (Pharyngula:Prim-15, RNA in situ); 1 more
- anp32b: (Segmentation:20-25 somites, RNA in situ); (Pharyngula:Prim-5, RNA in situ); 3 more
- arg2: (Hatching:Long-pec, RNA in situ); (Pharyngula:High-pec, RNA in situ)
- arhgap17a (Rho GTPase activating protein 17a): (Pharyngula:High-pec, RNA in situ); (Hatching:Long-pec, RNA in situ)
- arhgap29b (Rho GTPase activating protein 29b): (Hatching:Long-pec, RNA in situ); (Pharyngula:High-pec, RNA in situ); 2 more
- arhgef1: (Pharyngula:Prim-25, RNA in situ); (Pharyngula:Prim-15, RNA in situ)
- arhgef7b: (Pharyngula:Prim-15, RNA in situ) PMID:17573532
- arl13a: (Pharyngula:Prim-5, RNA in situ) PMID:30009987
- arl13b: (Pharyngula:Prim-5, RNA in situ) PMID:30009987
- arl4aa: (Hatching:Long-pec, RNA in situ); (Pharyngula:High-pec, RNA in situ)
- armc9: (Adult, RNA in situ) PMID:28625504
- arxa: (Pharyngula:Prim-5, RNA in situ); (Segmentation:20-25 somites, RNA in situ); 3 more
- ascl1a: (Pharyngula:High-pec, RNA in situ); (Hatching:Long-pec, RNA in situ)
- ascl1b: (Pharyngula:High-pec, RNA in situ); (Hatching:Long-pec, RNA in situ)
- aspm: (Larval:Protruding-mouth, RNA in situ) PMID:24153002; (Pharyngula:Prim-25, RNA in situ) PMID:21620798
- atoh1a: (Pharyngula:Prim-15, RNA in situ) PMID:15716337
- atp6v1c1b: (Pharyngula:Prim-25, RNA in situ); (Pharyngula:Prim-15, RNA in situ); 2 more
- bgnb (biglycan b): (Pharyngula:High-pec, RNA in situ); (Larval:Day 5, RNA in situ); 1 more
- boc: (Pharyngula:Prim-25, RNA in situ); (Segmentation:26+ somites, RNA in situ); 3 more
- btg3: (Segmentation:26+ somites, RNA in situ); (Pharyngula:Prim-15, RNA in situ); 5 more
- bysl (bystin like): (Pharyngula:Prim-15, RNA in situ); (Pharyngula:Prim-25, RNA in situ); 2 more
- cadm3: (Hatching:Long-pec, RNA in situ) PMID:18095341
- cadm4: (Hatching:Long-pec, RNA in situ) PMID:18095341
- cadps2: (Pharyngula:High-pec, RNA in situ); (Hatching:Long-pec, RNA in situ)
- calub (calumenin b): (Pharyngula:High-pec, RNA in situ); (Pharyngula:Prim-15, RNA in situ); 2 more
- carm1: (Pharyngula:High-pec, RNA in situ); (Hatching:Long-pec, RNA in situ)
- casp3a: (Hatching:Long-pec, immunohistochemistry) PMID:16339308; (Pharyngula:High-pec, RNA in situ); 1 more
- cat: (Pharyngula:High-pec, RNA in situ); (Hatching:Long-pec, RNA in situ); 1 more
- ccdc3b: (Pharyngula:High-pec, RNA in situ); (Hatching:Long-pec, RNA in situ)
- ccm2: (Pharyngula:Prim-5, RNA in situ) PMID:16873582
- ccn6: (Pharyngula:Prim-5, RNA in situ) PMID:17823661
- ccnd1: (Hatching:Long-pec, RNA in situ) PMID:26225764
- cd151l (CD151 antigen, like): (Pharyngula:High-pec, RNA in situ); (Hatching:Long-pec, RNA in situ)
- cd82a: (Pharyngula:Prim-5, RNA in situ); (Segmentation:26+ somites, RNA in situ); 3 more
- cdc42ep2: (Pharyngula:Prim-15, RNA in situ); (Segmentation:26+ somites, RNA in situ); 5 more
- cdk2: (Hatching:Long-pec, RNA in situ); (Pharyngula:Prim-25, RNA in situ); 2 more
- cfap161: (Pharyngula:High-pec, RNA in situ); (Hatching:Long-pec, RNA in situ)
- chaf1a: (Hatching:Long-pec, RNA in situ); (Pharyngula:High-pec, RNA in situ)
- chfr: (Pharyngula:Prim-5, RNA in situ); (Segmentation:20-25 somites, RNA in situ); 3 more
- cldn5a (claudin 5a): (Pharyngula:High-pec, RNA in situ); (Pharyngula:Prim-25, RNA in situ); 4 more
- clu: (Hatching:Long-pec, RNA in situ) PMID:25434681
- cnn2: (Pharyngula:Prim-5, RNA in situ) PMID:16317011; (Pharyngula:Prim-15, RNA in situ) PMID:16317011
- cox4i2: (Pharyngula:High-pec, RNA in situ); (Hatching:Long-pec, RNA in situ)
- crabp1a: (Pharyngula:High-pec, RNA in situ); (Larval:Day 5, RNA in situ); 1 more
- crbn: (Hatching:Long-pec, RNA in situ) PMID:31055217
- csgalnact1a: (Larval:Protruding-mouth, RNA in situ) PMID:23703795
- csrnp1b: (Hatching:Long-pec, RNA in situ); (Pharyngula:High-pec, RNA in situ)
- ctps1a (CTP synthase 1a): (Pharyngula:High-pec, RNA in situ); (Hatching:Long-pec, RNA in situ)
- cyp2p10: (Pharyngula:Prim-15, RNA in situ); (Segmentation:20-25 somites, RNA in situ); 5 more
- cyp3c1: (Hatching:Long-pec, RNA in situ); (Pharyngula:High-pec, RNA in situ)
- dap3: (Pharyngula:Prim-25, RNA in situ); (Pharyngula:Prim-15, RNA in situ); 2 more
- ddx21: (Hatching:Long-pec, RNA in situ); (Pharyngula:High-pec, RNA in situ)
- dicer1 (dicer 1, ribonuclease III): (Hatching:Long-pec, RNA in situ) PMID:25662174; (Hatching:Pec-fin, RNA in situ) PMID:25662174
- dla (deltaA): (Adult, immunohistochemistry) PMID:19924821; (Adult, RNA in situ) PMID:19924821; 1 more
- dlb: (Pharyngula:Prim-25, RNA in situ) PMID:19553285
- dlc: (Pharyngula:Prim-15, RNA in situ); (Segmentation:26+ somites, RNA in situ); 6 more
- dlx1a: (Segmentation:20-25 somites, RNA in situ); (Pharyngula:High-pec, RNA in situ); 5 more
- dlx2a: (Pharyngula:Prim-15, RNA in situ); (Pharyngula:Prim-5, RNA in situ); 3 more
- dnah9: (Hatching:Long-pec, RNA in situ); (Pharyngula:High-pec, RNA in situ)
- dnajc9 (DnaJ heat shock protein family (Hsp40) member C9): (Pharyngula:Prim-15, RNA in situ); (Pharyngula:Prim-25, RNA in situ)
- dnmt1: (Pharyngula:Prim-15, RNA in situ); (Hatching:Long-pec, RNA in situ); 2 more
- dnmt3bb.1: (Hatching:Long-pec, RNA in situ); (Pharyngula:High-pec, RNA in situ)
- dnttip2: (Pharyngula:Prim-25, RNA in situ); (Pharyngula:Prim-15, RNA in situ)
- dock8: (Pharyngula:High-pec, RNA in situ); (Hatching:Long-pec, RNA in situ)
- drc1: (Hatching:Long-pec, RNA in situ); (Pharyngula:High-pec, RNA in situ)
- dre-mir-107: (Hatching:Long-pec, RNA in situ) PMID:25662174; (Hatching:Pec-fin, RNA in situ) PMID:25662174
- dut: (Pharyngula:High-pec, RNA in situ); (Hatching:Long-pec, RNA in situ)
- e2f8: (Pharyngula:High-pec, RNA in situ); (Hatching:Long-pec, RNA in situ)
- efhc1: (Hatching:Long-pec, RNA in situ); (Pharyngula:High-pec, RNA in situ)
- efnb1: (Pharyngula:High-pec, RNA in situ); (Pharyngula:Prim-15, RNA in situ); 5 more
- efnb3b: (Hatching:Long-pec, RNA in situ); (Pharyngula:High-pec, RNA in situ)
- eif2s1b: (Pharyngula:High-pec, RNA in situ); (Hatching:Long-pec, RNA in situ)
- eif6: (Pharyngula:High-pec, RNA in situ); (Pharyngula:Prim-15, RNA in situ); 2 more
- eml2: (Pharyngula:High-pec, RNA in situ); (Hatching:Long-pec, RNA in situ); 2 more
- emx2: (Pharyngula:Prim-5, RNA in situ) PMID:19650145
- emx3: (Pharyngula:Prim-5, RNA in situ) PMID:19650145
- enc3: (Hatching:Long-pec, RNA in situ); (Pharyngula:Prim-15, RNA in situ); 2 more
- eno2: (Hatching:Long-pec, RNA in situ); (Pharyngula:High-pec, RNA in situ)
- entpd1: (Hatching:Long-pec, RNA in situ); (Pharyngula:High-pec, RNA in situ)
- ep300b: (Larval:Day 5, RNA in situ)
- ephb3a: (Pharyngula:High-pec, RNA in situ); (Hatching:Long-pec, RNA in situ)
- etv4 (ETS variant transcription factor 4): (Hatching:Long-pec, RNA in situ); (Pharyngula:High-pec, RNA in situ)
- etv5b: (Pharyngula:Prim-25, RNA in situ); (Pharyngula:Prim-15, RNA in situ); 2 more
- fabp7a: (Segmentation:20-25 somites, RNA in situ); (Hatching:Long-pec, RNA in situ); 5 more
- fads2: (Larval:Day 5, RNA in situ)
- fat1a: (Pharyngula:Prim-5, RNA in situ) PMID:15749076; (Pharyngula:High-pec, RNA in situ) PMID:15749076; 2 more
- fbl: (Pharyngula:Prim-15, RNA in situ); (Pharyngula:Prim-25, RNA in situ)
- fezf2: (Hatching:Long-pec, RNA in situ); (Pharyngula:Prim-5, RNA in situ); 6 more
- fgf13a: (Hatching:Long-pec, RNA in situ); (Pharyngula:High-pec, RNA in situ)
- fgfr1a: (Segmentation:20-25 somites, RNA in situ); (Pharyngula:Prim-25, RNA in situ); 3 more
- fgfr1b: (Larval:Protruding-mouth, RNA in situ) PMID:23850987; (Pharyngula:Prim-25, RNA in situ); 5 more
- fgfr2: (Hatching:Long-pec, RNA in situ) PMID:14516681; (Hatching:Long-pec, RNA in situ); 7 more
- fgfr3: (Pharyngula:High-pec, RNA in situ); (Hatching:Long-pec, RNA in situ); 1 more
- fgfrl1b: (Pharyngula:Prim-15, RNA in situ); (Pharyngula:Prim-25, RNA in situ)
- fkbp3 (FKBP prolyl isomerase 3): (Pharyngula:Prim-25, RNA in situ); (Pharyngula:High-pec, RNA in situ); 2 more
- flnba: (Hatching:Long-pec, RNA in situ); (Pharyngula:High-pec, RNA in situ)
- flrt1b: (Pharyngula:Prim-5, RNA in situ); (Pharyngula:Prim-25, RNA in situ); 3 more
- foxb1b: (Pharyngula:High-pec, RNA in situ); (Hatching:Long-pec, RNA in situ)
- foxd1: (Pharyngula:Prim-15, RNA in situ); (Pharyngula:Prim-25, RNA in situ); 3 more
- foxd7: (Larval:Protruding-mouth, RNA in situ) PMID:31917260
- fpgs: (Hatching:Long-pec, RNA in situ); (Pharyngula:High-pec, RNA in situ)
- fstl1b: (Pharyngula:Prim-25, RNA in situ) PMID:16890217
- fzd7a: (Pharyngula:Prim-25, RNA in situ); (Pharyngula:Prim-15, RNA in situ); 6 more
- fzd7b (frizzled class receptor 7b): (Pharyngula:High-pec, RNA in situ); (Pharyngula:Prim-15, RNA in situ); 2 more
- fzd8a: (Pharyngula:Prim-25, RNA in situ); (Pharyngula:High-pec, RNA in situ); 2 more
- g2e3: (Hatching:Long-pec, RNA in situ); (Pharyngula:High-pec, RNA in situ)
- gart: (Pharyngula:High-pec, RNA in situ); (Hatching:Long-pec, RNA in situ)
- gas2l3: (Pharyngula:High-pec, RNA in situ); (Pharyngula:Prim-25, RNA in situ); 2 more
- gata2a: (Pharyngula:High-pec, RNA in situ); (Hatching:Long-pec, RNA in situ)
- gca: (Pharyngula:High-pec, RNA in situ); (Hatching:Long-pec, RNA in situ)
- gja1b: (Larval:Day 5, RNA in situ); (Pharyngula:High-pec, RNA in situ); 1 more
- gli1 (GLI family zinc finger 1): (Segmentation:20-25 somites, RNA in situ); (Pharyngula:High-pec, RNA in situ); 6 more
- gli2a: (Pharyngula:Prim-5, RNA in situ) PMID:20122919
- gli2b: (Pharyngula:Prim-5, RNA in situ) PMID:15614761
- gnai2a: (Pharyngula:Prim-15, RNA in situ); (Pharyngula:Prim-25, RNA in situ)
- gpc1b: (Hatching:Long-pec, RNA in situ); (Pharyngula:High-pec, RNA in situ)
- gpm6bb: (Larval:Days 21-29, RNA in situ) PMID:16289898
- gpr146: (Pharyngula:High-pec, RNA in situ); (Hatching:Long-pec, RNA in situ)
- greb1 (growth regulating estrogen receptor binding 1): (Pharyngula:Prim-25, RNA in situ) PMID:28606834; (Pharyngula:Prim-25, RNA in situ); 2 more
- has3: (Pharyngula:High-pec, RNA in situ); (Hatching:Long-pec, RNA in situ)
- hat1: (Pharyngula:Prim-5, RNA in situ); (Hatching:Long-pec, RNA in situ); 5 more
- hdac1: (Larval:Day 5, RNA in situ)
- hells: (Pharyngula:Prim-15, RNA in situ); (Pharyngula:Prim-25, RNA in situ)
- her12: (Pharyngula:High-pec, RNA in situ); (Segmentation:20-25 somites, RNA in situ); 3 more
- her15.1: (Pharyngula:High-pec, RNA in situ); (Hatching:Long-pec, RNA in situ)
- her15.2: (Adult, RNA in situ) PMID:21452233
- her4.1: (Pharyngula:Prim-25, RNA in situ) PMID:21620798; (Adult, RNA in situ) PMID:21452233
- her8a: (Pharyngula:Prim-15, RNA in situ); (Pharyngula:High-pec, RNA in situ); 3 more
- hes1 (hes family bHLH transcription factor 1): (Adult, RNA in situ) PMID:21452233
- hes4: (Adult, RNA in situ) PMID:21452233
- hey1: (Hatching:Long-pec, RNA in situ); (Pharyngula:High-pec, RNA in situ)
- hey2: (Hatching:Long-pec, RNA in situ); (Pharyngula:High-pec, RNA in situ)
- heyl: (Pharyngula:Prim-25, RNA in situ); (Pharyngula:High-pec, RNA in situ); 2 more
- hk1 (hexokinase 1): (Pharyngula:Prim-25, RNA in situ); (Pharyngula:Prim-15, RNA in situ)
- hk2: (Pharyngula:Prim-25, RNA in situ); (Pharyngula:Prim-15, RNA in situ)
- hmga2: (Hatching:Long-pec, RNA in situ); (Pharyngula:Prim-25, RNA in situ); 2 more
- hmgcs1: (Larval:Day 5, RNA in situ)
- homeza: (Hatching:Long-pec, RNA in situ); (Pharyngula:Prim-25, RNA in situ); 2 more
- hs6st1a: (Pharyngula:High-pec, RNA in situ); (Hatching:Long-pec, RNA in situ)
- hspa5 (heat shock protein family A (Hsp70) member 5): (Hatching:Long-pec, RNA in situ); (Pharyngula:High-pec, RNA in situ)
- ica1: (Segmentation:26+ somites, RNA in situ); (Pharyngula:Prim-15, RNA in situ); 5 more
- id1: (Adult, RNA in situ) PMID:26107416
- id2a: (Adult, RNA in situ) PMID:26107416
- id3: (Pharyngula:High-pec, RNA in situ); (Pharyngula:Prim-25, RNA in situ); 3 more
- ildr2b: (Segmentation:26+ somites, RNA in situ); (Pharyngula:Prim-15, RNA in situ); 5 more
- im:3815824: (Pharyngula:Prim-5, RNA in situ); (Pharyngula:Prim-15, RNA in situ); 5 more
- im:5080974: (Pharyngula:High-pec, RNA in situ); (Hatching:Long-pec, RNA in situ)
- im:7138882: (Pharyngula:High-pec, RNA in situ); (Hatching:Long-pec, RNA in situ)
- im:7140566: (Pharyngula:Prim-15, RNA in situ); (Hatching:Long-pec, RNA in situ); 2 more
- im:7141073: (Hatching:Long-pec, RNA in situ); (Pharyngula:Prim-25, RNA in situ); 2 more
- im:7142667: (Pharyngula:Prim-25, RNA in situ); (Segmentation:26+ somites, RNA in situ); 5 more
- im:7142864: (Pharyngula:High-pec, RNA in situ); (Hatching:Long-pec, RNA in situ)
- im:7145019: (Pharyngula:Prim-15, RNA in situ); (Pharyngula:High-pec, RNA in situ); 2 more
- im:7148532: (Hatching:Long-pec, RNA in situ); (Segmentation:26+ somites, RNA in situ); 5 more
- im:7148949: (Pharyngula:High-pec, RNA in situ); (Larval:Day 5, RNA in situ); 1 more
- im:7151712: (Pharyngula:High-pec, RNA in situ); (Hatching:Long-pec, RNA in situ)
- im:7152348: (Pharyngula:High-pec, RNA in situ); (Hatching:Long-pec, RNA in situ)
- im:7159004: (Segmentation:20-25 somites, RNA in situ); (Pharyngula:Prim-5, RNA in situ); 3 more
- im:7159184: (Hatching:Long-pec, RNA in situ); (Pharyngula:High-pec, RNA in situ); 2 more
- im:7159260: (Hatching:Long-pec, RNA in situ); (Pharyngula:Prim-5, RNA in situ); 5 more
- im:7159667: (Pharyngula:Prim-15, RNA in situ); (Hatching:Long-pec, RNA in situ); 2 more
- im:7160065: (Pharyngula:Prim-5, RNA in situ); (Segmentation:20-25 somites, RNA in situ); 3 more
- im:7160421: (Pharyngula:Prim-15, RNA in situ); (Pharyngula:Prim-25, RNA in situ); 2 more
- im:7160566: (Hatching:Long-pec, RNA in situ); (Pharyngula:High-pec, RNA in situ)
- ipo9: (Pharyngula:Prim-25, RNA in situ); (Pharyngula:Prim-15, RNA in situ); 2 more
- iqgap3: (Larval:Day 5, RNA in situ) PMID:26286209; (Hatching:Long-pec, RNA in situ) PMID:26286209
- irf4b: (Hatching:Long-pec, RNA in situ); (Pharyngula:High-pec, RNA in situ)
- itga6a: (Segmentation:26+ somites, RNA in situ); (Pharyngula:Prim-5, RNA in situ); 3 more
- itgav: (Hatching:Pec-fin, RNA in situ) PMID:17626277
- itpkcb: (Hatching:Long-pec, RNA in situ); (Pharyngula:High-pec, RNA in situ)
- jam3b: (Hatching:Long-pec, RNA in situ); (Pharyngula:Prim-15, RNA in situ); 2 more
- jpt2: (Pharyngula:High-pec, RNA in situ); (Hatching:Long-pec, RNA in situ)
- kcng4b: (Pharyngula:Prim-15, RNA in situ) PMID:27729411; (Pharyngula:Prim-5, RNA in situ) PMID:27729411; 1 more
- kif11: (Pharyngula:Prim-5, RNA in situ) PMID:24370453
- kmt2a: (Pharyngula:Prim-5, RNA in situ) PMID:24075420
- krit1: (Pharyngula:Prim-5, RNA in situ) PMID:16873582
- lama5: (Pharyngula:Prim-5, RNA in situ); (Pharyngula:Prim-15, RNA in situ); 3 more
- lfng: (Pharyngula:High-pec, RNA in situ); (Pharyngula:Prim-25, RNA in situ) PMID:19553285; 1 more
- lgals2a: (Hatching:Long-pec, RNA in situ) PMID:17043243
- lgals2b: (Hatching:Long-pec, RNA in situ) PMID:17043243
- lgr4: (Hatching:Long-pec, RNA in situ) PMID:21570488; (Pharyngula:Prim-5, RNA in situ) PMID:21570488; 1 more
- lhfpl2b: (Pharyngula:Prim-15, RNA in situ); (Pharyngula:High-pec, RNA in situ); 2 more
- lipg: (Hatching:Long-pec, RNA in situ); (Pharyngula:High-pec, RNA in situ)
- lratb.1: (Hatching:Long-pec, RNA in situ) PMID:17098734
- lratd1: (Pharyngula:High-pec, RNA in situ); (Hatching:Long-pec, RNA in situ)
- lrig1: (Pharyngula:Prim-25, RNA in situ); (Pharyngula:High-pec, RNA in situ); 2 more
- lrpprc: (Hatching:Long-pec, RNA in situ); (Pharyngula:High-pec, RNA in situ)
- lrrc8aa: (Pharyngula:Prim-5, RNA in situ) PMID:31941702
- lrrc8ab: (Pharyngula:Prim-5, RNA in situ) PMID:31941702
- lrrn3a: (Pharyngula:Prim-25, RNA in situ); (Pharyngula:Prim-15, RNA in situ); 6 more
- ly6m4: (Pharyngula:Prim-5, RNA in situ) PMID:26113395
- ly6m5: (Pharyngula:Prim-5, RNA in situ) PMID:26113395
- ly6m6: (Pharyngula:Prim-5, RNA in situ) PMID:26113395
- ly6m7 (lymphocyte antigen 6 family member M7): (Pharyngula:Prim-5, RNA in situ) PMID:26113395
- mafga: (Pharyngula:Prim-15, RNA in situ); (Segmentation:26+ somites, RNA in situ); 5 more
- masp1 (MBL associated serine protease 1): (Hatching:Long-pec, RNA in situ) PMID:28258200
- mcama: (Pharyngula:High-pec, RNA in situ); (Hatching:Long-pec, RNA in situ)
- mcm5: (Hatching:Long-pec, RNA in situ) PMID:16721065; (Larval:Protruding-mouth, RNA in situ) PMID:16721065
- mcoln1a: (Pharyngula:Prim-5, RNA in situ) PMID:23585356
- mcoln1b: (Pharyngula:Prim-25, RNA in situ) PMID:23585356
- melk: (Pharyngula:Prim-5, RNA in situ) PMID:16024803
- met: (Hatching:Long-pec, RNA in situ) PMID:25528982; (Pharyngula:Prim-5, RNA in situ) PMID:25528982

Identifier: ZFA:0001083
Synonyms: ventricular zones
Parent terms: is a anatomical entity; is a proliferative region; part of ventricular system
